# GOBP_REGULATED_EXOCYTOSIS

Organism: Mus musculus
Source: MSigDB 2026.2.Mm, GO biological process

regulated exocytosis

Members (264):
Abca12, Abr, Adora2b, Adora3, Adra2a, Anxa3, Ap1g1, Arf1, Arhgap17, Arl8b, Atp2a2, Baiap3, Bcl2l1, Bcr, Braf, Brsk1, Btk, Cacna1a, Cacna1b, Cacna1c, Cacna1d, Cacna1e, Cacna1g, Cacna1h, Cacna1i,
Cacnb4, Cadps, Cadps2, Calm1, Calm2, Calm3, Cask, Cbarp, Cbl, Ccl3, Ccr2, Cd160, Cd177, Cd300a, Cd84, Cdk5, Cdk5r2, Ceacam1, Chga, Clnk, Coro1a, Cplx1, Cplx2, Cplx3, Cplx4,
Crhbp, Crhr1, Cspg5, D6Wsu163e, Dnm1l, Doc2a, Doc2b, Doc2g, Dtnbp1, Dvl1, Efr3a, Eqtn, Erc1, Erc2, F2rl1, Fbxl20, Fbxo45, Fcer1a, Fcer1g, Fcgr4, Fes, Fgr, Fmr1, Foxf1, Gab2,
Gata1, Gata2, Git1, Git2, Gnai1, Gnai2, Gnaq, Gpr151, Gpr15lg, Gpx5, Grik5, Grp, Hmox1, Htr1b, Htr1d, Hyal3, Ighe, Ighm, Il13, Il13ra2, Il4, Il4ra, Itgam, Itgb2, Itgb2l,
Kcnb1, Kcnh1, Kctd9, Kit, Lamp1, Lgals9, Lrrk2, Lyn, Lypd10, Lypd11, Mical1, Milr1, Mrgprb1, Mrgprb2, Mrgprx2, Ms4a2, Myh10, Myh9, Myo1f, Napa, Napb, Nckap1l, Ncs1, Nkg7, Nlgn1,
Nlrp5, Notch1, Npy, Npy1r, Nr4a3, Orai1, Osbpl2, Otof, P2rx1, P2rx2, P2rx7, P2ry1, P2ry2, P2ry4, Pdpk1, Pex5l, Pfn2, Pi4k2a, Pla2g3, Pld2, Plek, Pou5f1, Ppfia2, Ppfia3, Ppp3ca,
Ppp3cb, Pram1, Prepl, Prkaca, Prkca, Prkcb, Prkcg, Prrt2, Ptafr, Rab10, Rab11b, Rab11fip1, Rab11fip2, Rab11fip5, Rab15, Rab26, Rab27a, Rab31, Rab3a, Rab3d, Rab3gap1, Rab44, Rab5a, Rabgef1, Rac2,
Rap1a, Rap1b, Rapgef4, Rasef, Rasgrp1, Reln, Rest, Rimbp2, Rims1, Rims2, Rims3, Rims4, Rph3a, Rph3al, Scamp5, Scn11a, Sdf4, Septin5, Slc18a2, Slc4a8, Snap23, Snap25, Snap29, Snap47, Snapin,
Snca, Snx4, Sphk2, Spi1, Sptbn2, Steap2, Stx11, Stx19, Stx1a, Stx1b, Stx2, Stx4a, Stxbp1, Stxbp2, Stxbp3, Stxbp5, Stxbp5l, Sv2a, Sv2b, Sv2c, Syk, Syn1, Syn2, Syngr1, Syngr2,
Syngr3, Syngr4, Synj1, Syp, Syt1, Syt10, Syt11, Syt12, Syt13, Syt15, Syt17, Syt2, Syt3, Syt4, Syt5, Syt6, Syt7, Syt8, Syt9, Tac1, Tmed10, Tmem79, Tph1, Tprg1l, Trim9,
Tspan18, Unc13a, Unc13b, Unc13c, Unc13d, Vamp1, Vamp2, Vamp3, Vamp8, Vps18, Vps41, Wnt7a, Ywhaz, Zp3

Exact source: GO:0045055
